HMCES (Homo sapiens): relations recorded in curated interaction databases

HMCES interacts with APOBEC3C (BioGRID) [PMID 33961781]; APP (BioGRID) [PMID 21244100, 21832049]; ARL2BP (BioGRID) [PMID 33961781]; BAG1 (BioGRID) [PMID 33961781]; BAG2 (BioGRID) [PMID 33961781]; CALM1 (BioGRID) [PMID 33961781]; CALM2 (BioGRID) [PMID 33961781]; CALM3 (BioGRID) [PMID 33961781]; CALML3 (BioGRID) [PMID 33961781]; CCT8L2 (BioGRID) [PMID 33961781]; CTBP2 (BioGRID) [PMID 35831314]; CTSA (BioGRID) [PMID 35831314]; DNM2 (BioGRID) [PMID 35831314]; DPCD (BioGRID) [PMID 35831314]; EMX2 (BioGRID) [PMID 33961781]; EPB41L5 (BioGRID) [PMID 33961781]; ESR1 (BioGRID) [PMID 23403292]; EZR (BioGRID) [PMID 35831314]; FAHD2A (BioGRID) [PMID 33961781]; FBXO25 (BioGRID) [PMID 23940030]; FBXO32 (BioGRID) [PMID 33462405]; GSK3B (BioGRID) [PMID 35831314]; H2AC4 (BioGRID) [PMID 33961781]; H2AC8 (BioGRID) [PMID 33961781]; H3C1 (BioGRID) [PMID 33961781].
HMCES interacts with H3C10 (BioGRID) [PMID 33961781]; H3C11 (BioGRID) [PMID 33961781]; H3C12 (BioGRID) [PMID 33961781]; H3C2 (BioGRID) [PMID 33961781]; H3C3 (BioGRID) [PMID 33961781]; H3C4 (BioGRID) [PMID 33961781]; H3C6 (BioGRID) [PMID 33961781]; H3C7 (BioGRID) [PMID 33961781]; H3C8 (BioGRID) [PMID 33961781]; HMGCS1 (BioGRID) [PMID 19953087]; HNRNPCL1 (BioGRID) [PMID 33961781]; HSPA1A (BioGRID) [PMID 33961781]; HSPA1B (BioGRID) [PMID 33961781]; HSPA2 (BioGRID) [PMID 33961781]; HSPA7 (BioGRID) [PMID 33961781]; HSPA8 (IntAct/BioGRID) [PMID 28514442, 33961781]; HSPBP1 (IntAct/BioGRID) [PMID 28514442, 33961781]; KLHDC3 (IntAct/BioGRID) [PMID 28514442, 33961781]; LAMTOR5 (BioGRID) [PMID 33961781]; MTPN (BioGRID) [PMID 33961781]; MYCN (BioGRID) [PMID 35013218]; NEDD4 (BioGRID) [PMID 19953087]; NEIL3 (IntAct/BioGRID) [PMID 26496610]; NOSIP (BioGRID) [PMID 26344197]; PLK1 (IntAct/BioGRID) [PMID 26496610].
HMCES interacts with PLOD1 (BioGRID) [PMID 35831314]; PML (BioGRID) [PMID 34795231]; PYGL (BioGRID) [PMID 35831314]; RPA2 (IntAct/BioGRID) [PMID 26186194, 28514442, 33961781]; RPA3 (IntAct/BioGRID) [PMID 24981860]; RPA4 (IntAct/BioGRID) [PMID 26186194, 28514442, 33961781]; S100B (BioGRID) [PMID 33961781]; SKA3 (IntAct/BioGRID) [PMID 26496610]; SNRNP40 (BioGRID) [PMID 37689310]; SRPK2 (IntAct) [PMID 23602568]; XPA (BioGRID) [PMID 33961781]; ZRANB1 (BioGRID) [PMID 35944360].